ELF1-17652178-JURKAT-HUMAN
Homo sapiens, Harmonizome dataset ChEA Transcription Factor Binding Site Profiles

Study: PMID:17652178
Set type: transcription factor binding site profile
Association: gene-transcription factor binding site profile associations from low-throughput or high-throughput transcription factor functional studies
Measurement: association by data aggregation

Genes (124):
ACOX1 ACTR3 ACTR6 AKIRIN2 APTX ATG4C B3GNT6 BLOC1S3 BLTP2 BNIP2 BORCS6 BRMS1 C1D C2CD2L C6orf62 CCNK CD164 CD2BP2 CDC123 CDC45 CENPQ CEP162 CEP57 CIBAR2 CNPPD1
COPE CORO7 CYB5R4 CYBC1 DDX49 DLX3 DNAJA3 DOK2 DPAGT1 ELF2 ELP3 ERCC5 ERH FAM32A FAM76B FCF1 FDXR FSAF1 GNL3L GOLT1B GSK3A GTF2E1 GTF3C5 IGBP1 ING4
IRAK4 LLPH MAP3K11 MEIS1 METTL13 METTL18 MINDY3 MON1B MRPL18 MTFR2 NAT1 NBR1 NBR2 NCLN NELFE NFIA NUDT5 PARP4 PES1 PEX12 PEX2 PFDN6 PLA2G6 PPCS PPP2R3C
RABL3 RALY RAPGEF6 RBL2 RBM3 RBM8A RBMS1 RECQL RETREG2 RNF121 RNF167 RNF7 RPL32 SEC24C SF1 SF3B5 SLBP SLX4IP SMG7 SMUG1 SNORA7B SNRPA SNRPB2 SUDS3 TAOK3
TMBIM4 TMEM94 TNPO3 TOPORS TP53 TRAPPC6A TTC14 TTC9C TTF1 UBE4A UFC1 UFD1 UQCRC2 USP8 VTA1 WDR46 XPO7 XRCC4 YWHAZ ZBTB41 ZDHHC6 ZFAND3 ZMAT2 ZNF226
